SPZ1
Homo sapiens, Harmonizome dataset JASPAR Predicted Transcription Factor Targets

spermatogenic leucine zipper 1. This gene encodes a bHLH-zip transcription factor which functions in the mitogen-activate protein kinase (MAPK) signaling pathway. Because of its role in the upregulation of cell proliferation and tumorigenesis, this gene may serve as a target for Ras-induced tumor treatments. [provided by RefSeq, Oct 2011] (NCBI Entrez Gene Database, 84654)

Link: http://www.ncbi.nlm.nih.gov/gene/84654
Set type: transcription factor
Association: target gene-transcription factor associations predicted using known transcription factor binding site motifs
Measurement: association by computational motif search

Genes (7):
ATP6V0A2, CCL28, NCF2, PRSS35, SNORA61, SPTLC1, VAMP7
